Organism: Homo sapiens
Source: MSigDB 2026.2.Hs, GO biological process

Members (68):
ACTR10 AP3B1 AP3B2 AP3D1 AP3M1 AP3M2 AP3S1 AP3S2 ARL8A ARL8B ARMC10 ARMCX1 ARMCX2 ARMCX3 ARMCX6 ATG16L1 ATG5 BLOC1S1 BLOC1S2 BLOC1S3 BLOC1S4 BLOC1S5 BLOC1S6 BORCS5 DLG2
DST DTNBP1 DYNC1H1 FEZ1 HAP1 HDAC6 HIF1A HSBP1 HSPB1 KIF1A KIF1B KIF1C KIF21A KIF3A KIF3B KIF4A KIF5A KIF5B KIF5C KIFC2 MAP1A MAP2 MAPK8IP3 MAPT MGARP
NEFH NEFL NETO1 OPA1 PAFAH1B1 RAB21 RAB27B RUFY3 RUFY4 SNAPIN SOD1 SPAST SYBU TERF2 TMEM108 TMEM230 TRAK1 TRIM46

Gene list: GOBP_AXONAL_TRANSPORT
axonal transport
Exact source: GO:0098930
